Phenotype: normal chromatin binding at promoter element during glucose starvation
Species: Schizosaccharomyces pombe
Database: PomBase single-locus phenotype annotations
Description: A molecular function phenotype in which occurrence of chromatin binding by a gene product (usually a protein) at one or more specific promoter element(s) is normal (i.e. indistinguishable from wild type) when the cell is subject to glucose starvation.
Identifier: FYPO:0006757
Synonyms: normal chromatin binding at promoter element during glucose depletion
Parent terms: is a normal chromatin binding

Genes whose perturbation gives this phenotype (1):
- rst2 (DNA-binding transcription factor, glucose starvation sensing, Rst2): rst2delta (deletion, Chromatin immunoprecipitation experiment) PMID:28934464
